# rhinoscleroma

Organism: Xenopus tropicalis
Source: Alliance of Genome Resources disease annotations
Evidence codes: IEA electronic annotation

A primary bacterial infectious disease that involves the inflammation of mucosa lining the nasal cavity, pharynx, larynx, trachea and bronchi that is characterized by the formation of granulomas, dense induration of the tissues and nodular deformity caused by Klebsiella rhinoscleromatis.

Associated genes (2):
- mhc2-daa (major histocompatibility complex, class II, DA alpha): implicated via orthology, IEA based on HLA-DQA1 (Hsa)
- mhc2-dab (major histocompatibility complex, class II, DA beta): implicated via orthology, IEA based on HLA-DQB1 (Hsa)

Identifier: DOID:11336
Synonyms: nasal scleroma; nasal scleromas; rhinoscleromas
Parent terms: is a primary bacterial infectious disease; is a nose disease; is a Bacterial Skin Diseases; is a Klebsiella Infections; is a Respiratory Tract Infections
